Organism: Homo sapiens
Source: miEAA, miRTarBase mature

microRNAs (1):
- hsa-miR-335-5p

microRNA set: GPR87
